# hypotrichosis-lymphedema-telangiectasia-renal defect syndrome

Organism: Drosophila melanogaster
Source: Alliance of Genome Resources disease annotations
Evidence codes: IEA electronic annotation

A syndrome characterized by onset in childhood of progressive hypotrichosis, lymphedema, telangiectasia, and renal defects that has material basis in heterozygous mutation in the SOX18 gene on chromosome 20q13.33.

Associated genes (1):
- Sox15 (Sox box protein 15): implicated via orthology, IEA based on SOX18 (Hsa)

Identifier: DOID:0111360
Synonyms: cutaneous telangiectasia, sparse hair and membranoproliferative glomerulonephritis; glomerulonephritis, sparse hair, telangiectases; glomerulonephritis with sparse hair and telangiectases; HLT-renal defect syndrome; HLTRS; hypotrichosis-lymphedema-telangiectasia-membranoproliferative glomerulonephritis syndrome
Parent terms: is a autosomal dominant disease; is a hypotrichosis-lymphedema-telangiectasia syndrome; is a syndrome; is a membranoproliferative glomerulonephritis; is a alopecia
